Organism: Homo sapiens
Source: DrugCentral

Targets (6):
- CES1 (carboxylesterase 1): pIC50 4.3; enzyme
- CES2 (carboxylesterase 2): pIC50 4.39; enzyme
- HSD11B1 (hydroxysteroid 11-beta dehydrogenase 1): pIC50 6.1; enzyme
- HSD11B2 (hydroxysteroid 11-beta dehydrogenase 2): pIC50 6.7; enzyme
- HSD17B1 (hydroxysteroid 17-beta dehydrogenase 1): pIC50 4.73; enzyme
- HSD17B2 (hydroxysteroid 17-beta dehydrogenase 2): pIC50 5.42; enzyme

Compound: acetoxolone
